# male sex differentiation

Organism: Danio rerio
Source: ZFIN single-gene phenotypes, by affected structure or process
Aspect: biological process

The establishment of the sex of a male organism by physical differentiation.

Genes whose perturbation gives this phenotype (2):
- dnd1 (DND microRNA-mediated repression inhibitor 1): (increased occurrence) pu5Tg + MO1-dnd1 ZDB-PUB-151030-11
- amh (anti-Mullerian hormone): (process quality) amh<umo17/umo17> ZDB-PUB-200804-6

Further genes annotated to more specific terms (7):
- fdx1b (ferredoxin 1b)
- cyp11a1.2 (cytochrome P450 family 11 subfamily A member 1, tandem duplicate 2)
- cyp19a1a (cytochrome P450 family 19 subfamily A member 1a)
- dmrt1 (doublesex and mab-3 related transcription factor 1)
- gh1 (growth hormone 1)
- foxp3a (forkhead box P3a)
- cyp11c1 (cytochrome P450, family 11, subfamily C, polypeptide 1)

Identifier: GO:0046661
Parent terms: is a sex differentiation; part of multicellular organism development
Child terms with annotated genes: development of animal secondary male sexual characteristics (1); development of primary male sexual characteristics (8)
